# defense response to Gram-positive bacterium (GO:0050830)

Organism: Mus musculus
Source: miEAA, GO Annotations indirect mature

microRNAs (102):
- mmu-let-7e-5p
- mmu-miR-106a-5p
- mmu-miR-1195
- mmu-miR-1197-3p
- mmu-miR-1199-5p
- mmu-miR-122-5p
- mmu-miR-124-3p
- mmu-miR-125a-5p
- mmu-miR-125b-5p
- mmu-miR-129-1-3p
- mmu-miR-129-2-3p
- mmu-miR-129-5p
- mmu-miR-135a-5p
- mmu-miR-135b-5p
- mmu-miR-141-3p
- mmu-miR-146a-5p
- mmu-miR-150-5p
- mmu-miR-155-5p
- mmu-miR-15a-5p
- mmu-miR-16-5p
- mmu-miR-17-5p
- mmu-miR-181a-5p
- mmu-miR-1896
- mmu-miR-1904
- mmu-miR-1927
- mmu-miR-1929-5p
- mmu-miR-1936
- mmu-miR-1952
- mmu-miR-1964-5p
- mmu-miR-1967
- mmu-miR-19a-3p
- mmu-miR-200a-3p
- mmu-miR-200b-3p
- mmu-miR-201-5p
- mmu-miR-203-3p
- mmu-miR-208a-5p
- mmu-miR-20a-5p
- mmu-miR-212-5p
- mmu-miR-216b-5p
- mmu-miR-223-3p
- mmu-miR-26a-5p
- mmu-miR-290a-5p
- mmu-miR-292a-5p
- mmu-miR-296-3p
- mmu-miR-297a-5p
- mmu-miR-298-5p
- mmu-miR-29a-3p
- mmu-miR-3064-5p
- mmu-miR-3085-3p
- mmu-miR-3089-5p
- mmu-miR-31-5p
- mmu-miR-3103-3p
- mmu-miR-329-3p
- mmu-miR-33-5p
- mmu-miR-342-3p
- mmu-miR-344-3p
- mmu-miR-344c-3p
- mmu-miR-3473c
- mmu-miR-351-5p
- mmu-miR-362-3p
- mmu-miR-374c-5p
- mmu-miR-425-5p
- mmu-miR-433-3p
- mmu-miR-448-3p
- mmu-miR-465a-5p
- mmu-miR-465b-5p
- mmu-miR-465c-5p
- mmu-miR-466b-5p
- mmu-miR-466c-5p
- mmu-miR-466d-5p
- mmu-miR-466f
- mmu-miR-466f-5p
- mmu-miR-466h-5p
- mmu-miR-466i-3p
- mmu-miR-466i-5p
- mmu-miR-466j
- mmu-miR-466k
- mmu-miR-466l-5p
- mmu-miR-466m-5p
- mmu-miR-466n-5p
- mmu-miR-466o-5p
- mmu-miR-466q
- mmu-miR-489-3p
- mmu-miR-511-3p
- mmu-miR-5135
- mmu-miR-541-5p
- mmu-miR-544-3p
- mmu-miR-568
- mmu-miR-669g
- mmu-miR-669m-5p
- mmu-miR-680
- mmu-miR-684
- mmu-miR-692
- mmu-miR-694
- mmu-miR-698-3p
- mmu-miR-709
- mmu-miR-758-3p
- mmu-miR-7a-5p
- mmu-miR-7b-5p
- mmu-miR-876-5p
- mmu-miR-877-5p
- mmu-miR-9-5p
